Disease: microcephaly 4, primary, autosomal recessive
Species: Homo sapiens
Database: GenCC gene-disease validity submissions
Identifier: MONDO:0011437

Genes (1):
- KNL1 (kinetochore scaffold 1): moderate (autosomal recessive, Ambry Genetics); strong (autosomal recessive, Labcorp Genetics (formerly Invitae)) PMID:22983954 PMID:26621532; strong (autosomal recessive, PanelApp Australia) PMID:22983954 PMID:26626498; strong (autosomal recessive, G2P) PMID:22983954 PMID:26621532
